# fascia adherens (GO:0005916)

Organism: Mus musculus
Source: miEAA, GO Annotations indirect mature

microRNAs (37):
mmu-miR-139-5p, mmu-miR-669b-5p, mmu-miR-222-3p, mmu-miR-34a-5p, mmu-miR-206-3p, mmu-miR-34c-5p, mmu-miR-34b-5p, mmu-miR-9-5p, mmu-miR-298-5p, mmu-miR-541-5p, mmu-miR-690, mmu-miR-680, mmu-miR-1a-3p, mmu-miR-3089-5p, mmu-miR-511-3p, mmu-miR-107-3p, mmu-miR-1906, mmu-miR-425-5p, mmu-miR-3572-3p, mmu-miR-759, mmu-miR-203-5p, mmu-miR-19b-3p, mmu-miR-185-5p, mmu-miR-1195, mmu-miR-709,
mmu-miR-7b-5p, mmu-miR-5135, mmu-miR-103-3p, mmu-miR-5101, mmu-miR-434-3p, mmu-miR-1199-5p, mmu-miR-181a-5p, mmu-miR-804, mmu-miR-200a-3p, mmu-miR-3082-5p, mmu-miR-17-5p, mmu-miR-324-3p
